# TEF (TEF transcription factor, PAR bZIP family member)

Organism: Homo sapiens
Source: DoRothEA, low-confidence levels D and E
Confidence scale: A (highest, curated) to E (lowest, predicted from motifs or co-expression)

Confidence E, positive mode of regulation (460):
MCTP1, NMNAT3, POLR3D, FAM227B, B3GALT4, GUSB, CYFIP2, SERP1, ZFR, LDB1, HLF, TNRC6A, ASB8, AMOTL2, ANKRD33B, CCDC171, DENND11, MACF1, PRNP, TMOD3, ZNF449, SPATA7, BZW2, DBP, KIAA1549L,
RPL23, FAXDC2, CLDN6, SLITRK1, TM4SF4, PLCXD2, NRG3, ASPA, C2CD4A, CYP3A5, IQCN, C3orf18, LTV1, RECK, SP5, METTL1, ACTA1, ZSCAN5A, NFIX, PLEKHJ1, TZMP1, BRWD1, ZNF740, RB1CC1, NREP,
MAP3K7, OR1J2, NPPB, SH3GL2, RALGDS, CCDC30, AIFM2, CPNE3, AHDC1, MNDA, SNRPD1, CCDC47, RCAN2, APBA3, JMJD1C, CAMKK1, TJP2, DPM1, NF1, MVB12B, EML5, BCL7A, MUC21, SLC24A5, FOXJ3,
PIP4K2B, ZFYVE21, TRPC4, BICRAL, DNAJC21, WWP1, PXMP4, PER3, CYP2A6, HBG2, COL8A1, HM13, OR13C5, HYOU1, LXN, GOLGA5, LSM12, DORIP1, SYT9, PDK2, EIF5AL1, BMPR1B, MTA3, OXR1, NPAS2,
IRF2BP1, CHI3L1, ADGRL1, ZDHHC14, HECTD2, MRPL45, OSCP1, C1QTNF3, CTPS1, AHCTF1, CIART, TMEM185A, CBX7, RUVBL1, PLEKHB2, PTX3, FIRRM, POLI, STK17B, ATF6, RAB5B, HMGCR, TFDP2, EEF2, SLC24A1,
DDX42, SYNE2, CCL25, VIPR1, DMTN, KIF3A, ALB, GOLGB1, AGMO, PLXNC1, CCPG1, ADAMTS9, KCNMB2, HLA-DQB1, CTAGE9, UBR4, KLHDC9, ADAR, CFHR5, RPL3, CTDSP2, MRPL54, AGO1, CCDC126, KRTAP21-1,
AKR1C1, LYST, SPRR2A, VNN1, NDUFB3, LRRC59, ZNF654, MMS19, NKAIN2, FBXW7, CIPC, SLC16A3, TRAK1, DHX37, ARHGAP35, PHACTR3, MARCHF7, NUMA1, VIM, NRIP1, GTF2IRD2B, H2AC25, LGSN, PVR, FOSL1,
ADAMTSL2, FBXW4, AKR1D1, WDR81, PIK3C2A, GLRB, SEC16B, SETD5, SRSF11, FXYD6, NAA60, CNOT10, CAVIN2, PWP2, TNC, DNAH17, PDLIM5, SORT1, NYNRIN, COL12A1, HNRNPA3, TM6SF1, PLCD3, SLC2A14, CPLX4,
MYH7, ZNF319, DLX3, NDST3, CYB561A3, ABHD11, KPNA2, TNS4, ZNF362, WASF2, AP4S1, PHF20L1, TRDN, UBA6, SDHAF1, FAM149A, HEMGN, SF3A2, MRPS5, SLC4A4, CRY2, ADHFE1, CTDSPL, PATJ, AKAP17A,
TNRC6C, AMD1, NFIL3, VPS11, WDR4, PKD1L2, BIRC6, CNKSR2, SLC36A1, UBASH3B, MFF, WDR74, STYK1, RIOK3, EP300, ITGAM, ZBTB4, NINJ2, PPP6C, HMGB4, OR2F1, IYD, BTBD8, ACOX2, SNAPC1,
HBG1, NEU1, CALCR, OTOR, PPARD, CXCL17, ZBTB44, NXPH3, FOXL2, PRR12, ERGIC1, DOK4, ABCA8, ATP1B3, OR10G8, CNST, VWA3A, EPB41L1, ANKS1B, BSPRY, IL36R, HSPD1, NDRG2, JAM2, NGEF,
DENND2D, SLC17A2, RFX3, SGF29, NR3C1, TPRG1L, AGTR1, TPH2, ZNF451, DSE, THRA, BMAL1, PPP1CC, EEF2K, FAABTP, PPP2R1B, ACOT11, EPDR1, DNAJC9, CSNK1G1, RABGGTB, HPS4, COMMD1, NUDCD3, VMP1,
MYEOV, PRX, MPHOSPH6, RGPD1, CAMKV, BTBD9, ILF2, UAP1, NLRC4, APC2, CDH13, AASDHPPT, CRYBA4, DCLK2, LPA, MAST2, ATP23, PREX2, PER1, OR10AG1, TOB2, NAMPT, PPFIBP1, TOM1L2, CHD1L,
EFCAB13, NIF3L1, PPL, TMEM80, ADGRG4, HPS6, F11, SLC25A42, EMSY, SLC23A1, NOCT, SIRT3, YARS1, MYH6, PER2, VMA22, JDP2, LMNB1, NPVF, PNP, KRTAP23-1, ZNF529, IP6K1, ALDH1A1, WEE1,
DIO2, MIEF2, NAV2, MOCS3, LONRF1, FAM229B, ANGPTL1, CAMTA1, ESR1, KRTAP21-2, SEC62, KRTAP19-6, CTNNA2, SLC2A4RG, ZNF471, TXNDC15, SNX29, VSIG10, ZBTB14, FAM76A, MCMBP, QRFPR, CCDC82, MPDZ, TTC21B,
SLC12A3, ZC3H13, VPS39, PROCR, MCL1, FOLH1, TMEM94, FAM117A, IQSEC1, GNL2, OR5M3, DGCR2, FBXO15, SUMO2, KDM3B, OR5AK2, PUM3, MYBPHL, TBCCD1, ZER1, MALRD1, RAB40AL, KANK2, PPM1L, TEAD4,
FCER1G, CELF1, ZCCHC2, HIF1A, HOMER2, RBFOX1, EIF3J, NR1D2, MAGOH, MCM5, MAPK10, SALL2, SLC16A12, CYP2C8, UGT2A2, EHD1, YIPF7, REV1, PPIG, FBXO3, EDEM2, LGALSL, PMM1, H4C2, CCDC178,
RNASE3, B4GAT1, VAMP2, HOMER1, SAP30L, KBTBD7, CYCS, NRAP, ZFHX4, AMELY, RGS18, PFDN2, SBNO2, WRN, ZNF517, EEF1E1, NR1D1, LDHD, ALKBH8, ARL13A, OR10G9, DHRS12, RAN, RANGAP1, SEC14L3,
MRO, ZNF704, GNPNAT1, KLHDC4, AKTIP, KMT2E, RADIL, PRR5L, KLHL21, OR13C2
